abnormality of the fontanelles or cranial sutures
Homo sapiens, Harmonizome dataset HPO Gene-Disease Associations

Any abnormality of the fontanelles (the regions covered by a thick membrane that normally ossify in the first two years of life) or the cranial sutures (the fibrous joints in which the articulating bones or cartilages of the skull are connected by sutural ligaments ). (Human Phenotype Ontology, HP_0000235)

Link: http://compbio.charite.de/hpoweb/showterm?id=HP:0000235
Set type: phenotype
Association: gene-phenotype associations by mapping disease genes to disease phenotypes
Measurement: association by data aggregation

Genes (221):
POU1F1, NSD1, MASP1, TRHR, ORC6, FGFR3, SH3PXD2B, COLEC11, PROP1, LHX1, CREBBP, TG, ACTG1, BMPER, CYP26B1, DUOXA2, MSX2, BMP1, EFNB1, PAX8, PYCR1, GABRD, INPPL1, CPAP, POR,
NOTCH2, PEX16, TSHR, ROR2, CLCN7, PEX19, TCIRG1, WASHC5, ACTB, DUOX2, EPHX1, PPIB, RETREG1, NSUN2, PTDSS1, CDT1, ATRIP, ALG1, WDR35, VDR, AMER1, KRAS, RPS19, ADAMTS2, FAM111A,
CTSD, FLNA, ABCD3, CEP152, AGTR1, CCBE1, THRA, LHX3, CDC6, HNF1B, NKX2-1, ESCO2, LRP2, FAT4, TGFBR1, ERCC1, PTEN, SLC12A6, TNXB, COL1A1, CCDC22, ZMPSTE24, GCK, ORC1, GLI3,
PEX2, ERCC6, TBX1, TNFSF11, MED12, SP7, IFT43, RNU4ATAC, STAT3, FBN1, P3H1, SLC2A10, PRDM16, KCNQ1OT1, HIRA, RPS6KA3, GNPAT, FGFR2, BANF1, COL10A1, GNPTAB, ALDH18A1, PEX14, PEX10, ALX4,
ERF, ACE, CYP2R1, RECQL4, ORC4, SEC23A, HSPG2, IFT122, RBM10, ETFA, PIGA, ETFB, TMCO1, CDKN1C, LIG4, SETBP1, COL11A2, GP1BB, ERCC5, PEX6, KIF7, RAB23, FGFR1, MYCN, COL11A1,
GORAB, DSE, SOX9, FKBP10, UBR1, WDR19, IFITM5, SCN9A, LMNA, FLNB, AKT1, UFD1, NFIX, GPC6, BMP4, PEX26, ANTXR1, HOXD13, IRX5, REN, HESX1, ETFDH, KCNAB2, COMT, IFT140,
CRTAP, TSHB, ATRX, BPNT2, ATP7A, TWIST1, IYD, NAA10, HSD17B4, PEX5, H19, PEX1, SC5D, NKX2-5, LHX4, FOXG1, PEX13, TBCE, DMP1, SKI, FOXE1, PCNT, ABCC8, ARVCF, RBBP8,
ATR, FGF10, RUNX2, TGFBR2, KIF1A, ALPL, EFEMP2, ARX, CTSK, KANSL1, COL1A2, PEX11B, PEX12, HRAS, AGT, ADSL, TPO, WNK1, KCNJ11, THRB, PEX3, DCHS1, PIEZO2, B3GLCT, ATP6V0A2,
FAM20C, LRP5, GCDH, MMP2, SNX10, MVK, CHST14, SLC5A5, ASPA, SLC26A4, ASXL1, FBLN5, ERCC2, FIG4, SLC34A3, CYP27B1, WNT5A, HPGD, PLOD2, SCARF2, INS
